nuclear glucocorticoid receptor activity
Macaca mulatta, Gene Ontology annotations

A nuclear receptor activity regulated by glucocorticoid binding and modulating the transcription of specific gene sets transcribed by RNA polymerase II.

Identifier: GO:0004883
Parent terms: is a nuclear steroid receptor activity
Aspect: molecular function
Evidence codes: IEA electronic annotation

Genes annotated directly (1):
- NR3C1 (nuclear receptor subfamily 3 group C member 1): enables, IEA
